Organism: Homo sapiens
Source: Rat Genome Database disease ontology annotations
Evidence codes: IAGP association of genotype and phenotype

Genes annotated directly (1):
- ACTB (actin beta): IAGP from ClinVar; IAGP from OMIM; IAGP from ClinVar PMID:10411937; 3 more

Disease: Thrombocytopenia 8
An autosomal dominant syndromic disorder characterized by early-childhood onset of chronic thrombocytopenia with anisotropy and immature enlarged platelets, usually without spontaneous bleeding episodes. Affected individuals have dysmorphic facial features and variable developmental delay with speech delay and mildly impaired intellectual development (Latham et al., 2018). Caused by heterozygous mutation in the ACTB gene on chromosome 7p22.
Identifier: DOID:9008767
Synonyms: ACTB-associated syndromic thrombocytopenia; ACTB-AST; THC8; Thrombocytopenia 8, with dysmorphic features and developmental delay; Thrombocytopenia, autosomal dominant, 8
Parent terms: is a thrombocytopenia; is a Facies; is a Developmental Disease
